Gene set: IKKB
Species: Homo sapiens
Database: Harmonizome dataset Kinase Library Serine Threonine Kinome Atlas
Description: inhibitor of kappa light polypeptide gene enhancer in B-cells, kinase beta. The protein encoded by this gene phosphorylates the inhibitor in the inhibitor/NF-kappa-B complex, causing dissociation of the inhibitor and activation of NF-kappa-B. The encoded protein itself is found in a complex of proteins. Several transcript variants, some protein-coding and some not, have been found for this gene. [provided by RefSeq, Sep 2011] (NCBI Entrez Gene Database, 3551)
Set type: kinase
Association: substrate-kinase associations from high-thorughput phosphoproteomics data
Measurement: protein phosphorylation by PSPA

Genes (100):
PSEN2, CAMSAP2, NEB, NES, APOBR, KAT7, PCDH7, SLC2A13, ARHGEF11, ARHGEF17, SCAF1, CHD7, RASSF3, CTPS1, NEFH, TEDC2, SDC1, IDH3B, CENPF, PRDM2, ABCA2, NBEAL2, CCDC138, THSD1, CYLD,
PRX, HSP90AB1, UIMC1, ELOA, CEP131, SAMD15, CARMIL1, HSP90AA1, SHROOM3, BLM, PIP5K1B, CKB, FNTA, ERBIN, ARHGAP39, PACS2, CASP3, RAB12, JUNB, BNIP1, TNRC6B, CPPED1, SHC3, RC3H2, YAP1,
ANKS1A, DOCK8, DCTN1, ITGB4, RELA, NCAPH2, PCM1, DSP, FAM219B, ALMS1, RAB5A, SYNPO2, MAGED4B, XIRP2, CDC37, ACACB, SERPINB1, ABLIM3, EDC4, RAB27A, RAB27B, ERCC6, FANCM, PRUNE2, LIMCH1,
PARD3, LAD1, CLK3, FRS2, USP34, PPFIBP2, CTNND1, LCP2, TRPM7, PPP1R12A, JMJD1C, CLPX, TBK1, DES, HNRNPK, AHCTF1, JAK1, CCAR2, MAP3K11, ZC3H13, ATP6V0A2, NACAD, RAI1, LMNB1, RAB7A
